Organism: Homo sapiens
Source: KEA3, Cheng.PPI library
Content: binding partners compiled by Cheng and colleagues

Interacting proteins (68):
IRAK1, PLCG2, KHDRBS1, VAV1, FCER1G, TLR8, WAS, JAK1, PIP4K2C, RPS6KB2, TNFRSF10A, SH2B2, PIP5K1B, CMTM3, ARHGAP17, PRKCA, GNAQ, TLR9, PRKCQ, STAT5A, CBL, PIP4K2B, IBTK, PLAU, MAL,
PIK3AP1, GTF2I, RELA, PRKCZ, PLCG1, MYD88, TIRAP, CD19, ITK, PRKD1, RPS6KB1, PIP5K1C, MED28, WASF2, TP53, EWSR1, CAV1, GNA12, LYN, TEC, GRB2, FASLG, BCL2L11, DAAM1, PRKCB,
TLR4, PIP4K2A, BMX, TLR6, HCK, ARID3A, BLNK, ABL1, SALL1, PIP5K1A, SH3BP5, CBLB, ARRB1, SYK, DAPP1, KIT, GNG2, PRKCE

Kinase: BTK (Bruton tyrosine kinase)
